Gene set: kif7
Species: Homo sapiens
Database: Harmonizome dataset GeneRIF Biological Term Annotations
Description: kinesin family member 7. This gene encodes a cilia-associated protein belonging to the kinesin family. This protein plays a role in the sonic hedgehog (SHH) signaling pathway through the regulation of GLI transcription factors. It functions as a negative regulator of the SHH pathway by preventing inappropriate activation of GLI2 in the absence of ligand, and as a positive regulator by preventing the processing of GLI3 into its repressor form. Mutations in this gene have been associated with various ciliopathies. [provided by RefSeq, Oct 2011] (NCBI Entrez Gene Database, 374654)
Set type: biological term
Association: gene-biological term associations from literature-supported statements describing functions of genes
Measurement: association by literature curation

Genes (2):
- KIF7 (kinesin family member 7)
- SHH (sonic hedgehog signaling molecule)
